# growth factor receptor binding (GO:0070851)

Organism: Mus musculus
Source: miEAA, GO Annotations indirect mature

microRNAs (14):
mmu-miR-106a-5p, mmu-miR-129-5p, mmu-miR-135a-5p, mmu-miR-15a-5p, mmu-miR-16-5p, mmu-miR-17-5p, mmu-miR-200b-3p, mmu-miR-20a-5p, mmu-miR-301b-3p, mmu-miR-3093-5p, mmu-miR-541-5p, mmu-miR-669c-5p, mmu-miR-669n, mmu-miR-9-5p
